Organism: Danio rerio
Source: Alliance of Genome Resources disease annotations
Evidence codes: IEA electronic annotation

Associated genes (1):
- atp5mk (ATP synthase membrane subunit k): implicated via orthology, IEA based on ATP5MK (Hsa)

Disease: mitochondrial complex V (ATP synthase) deficiency nuclear type 6
A mitochondrial complex V (ATP synthase) deficiency characterized by episodic regression of gross motor skills beginning in early childhood that has material basis in homozygous or compound heterozygous mutation in the ATP5MD gene on chromosome 10q24.33.
Identifier: DOID:0111749
Synonyms: MC5DN6; MITOCHONDRIAL COMPLEX 5 (ATP SYNTHASE) DEFICIENCY, NUCLEAR TYPE 6; mitochondrial complex V deficiency, nuclear type 6
Parent terms: is a mitochondrial complex V (ATP synthase) deficiency
